Relations of Homo sapiens SPOUT1 in curated interaction databases, through Pathway Commons

SPOUT1 interacts with ABT1 (BioGRID) [PMID 33961781]; CASP8 (IntAct) [PMID 34591642]; CCDC59 (IntAct/BioGRID) [PMID 28514442]; CFTR (IntAct) [PMID 29924966]; CIT (BioGRID) [PMID 31586073]; CSNK1E (BioGRID) [PMID 24981860]; CSNK2B (IntAct/BioGRID) [PMID 21900206]; DCPS (BioGRID) [PMID 29478914]; DDRGK1 (BioGRID) [PMID 32807901]; DKC1 (BioGRID) [PMID 26472758]; DOT1L (BioGRID) [PMID 35850772]; E2F4 (BioGRID) [PMID 35253629]; EAF1 (IntAct/BioGRID) [PMID 26186194, 28514442]; EED (BioGRID) [PMID 24457600]; ELOA (BioGRID) [PMID 24981860]; ESR2 (IntAct/BioGRID) [PMID 21182203, 29509190]; EZH2 (BioGRID) [PMID 27634302]; FOXA1 (BioGRID) [PMID 27926873]; H1-1 (IntAct/BioGRID) [PMID 26186194, 28514442]; H1-6 (IntAct/BioGRID) [PMID 28514442]; H2BC9 (IntAct/BioGRID) [PMID 30021884]; HDLBP (BioGRID) [PMID 36244648]; HERC2 (BioGRID) [PMID 29511261]; INCA1 (IntAct/BioGRID) [PMID 21750715]; JUN (IntAct) [PMID 25609649].
SPOUT1 interacts with KARS1 (BioGRID) [PMID 24981860]; KNOP1 (BioGRID) [PMID 24981860]; LIN28A (IntAct) [PMID 34816099]; LRPAP1 (BioGRID) [PMID 24981860]; LSM1 (BioGRID) [PMID 35271311]; MAGEB2 (BioGRID) [PMID 33961781]; MAP4K2 (BioGRID) [PMID 32640226]; MECP2 (IntAct/BioGRID) [PMID 28514442]; MEN1 (BioGRID) [PMID 35850772]; MIR1-1 (BioGRID) [PMID 28431233]; MIR106A (BioGRID) [PMID 28431233]; MIR106B (BioGRID) [PMID 28431233]; MIR128-1 (BioGRID) [PMID 28431233]; MIR128-2 (BioGRID) [PMID 28431233]; MIR138-1 (BioGRID) [PMID 28431233]; MIR138-2 (BioGRID) [PMID 28431233]; MIR141 (BioGRID) [PMID 28431233]; MIR143 (BioGRID) [PMID 28431233]; MIR145 (BioGRID) [PMID 28431233]; MIR155 (BioGRID) [PMID 28431233]; MIR15A (BioGRID) [PMID 28431233]; MIR15B (BioGRID) [PMID 28431233]; MIR199A1 (BioGRID) [PMID 28431233]; MIR199A2 (BioGRID) [PMID 28431233]; MIR19A (BioGRID) [PMID 28431233].
SPOUT1 interacts with MIR19B1 (BioGRID) [PMID 28431233]; MIR19B2 (BioGRID) [PMID 28431233]; MIR200A (BioGRID) [PMID 28431233]; MIR200B (BioGRID) [PMID 28431233]; MIR200C (BioGRID) [PMID 28431233]; MIR205 (BioGRID) [PMID 28431233]; MIR20B (BioGRID) [PMID 28431233]; MIR21 (BioGRID) [PMID 28431233]; MIR214 (BioGRID) [PMID 28431233]; MIR221 (BioGRID) [PMID 28431233]; MIR222 (BioGRID) [PMID 28431233]; MIR25 (BioGRID) [PMID 28431233]; MIR29A (BioGRID) [PMID 28431233]; MIR29B1 (BioGRID) [PMID 28431233]; MIR34A (BioGRID) [PMID 28431233]; MIR34B (BioGRID) [PMID 28431233]; MIR429 (BioGRID) [PMID 28431233]; MIR9-1 (BioGRID) [PMID 28431233]; MIR92A2 (BioGRID) [PMID 28431233]; MIR93 (BioGRID) [PMID 28431233]; MIRLET7A1 (BioGRID) [PMID 28431233]; MIRLET7A2 (BioGRID) [PMID 28431233]; MIRLET7A3 (BioGRID) [PMID 28431233]; MIRLET7B (BioGRID) [PMID 28431233]; MIRLET7C (BioGRID) [PMID 28431233].
SPOUT1 interacts with MIRLET7D (BioGRID) [PMID 28431233]; MIRLET7E (BioGRID) [PMID 28431233]; MIRLET7F1 (BioGRID) [PMID 28431233]; MIRLET7F2 (BioGRID) [PMID 28431233]; MIRLET7G (BioGRID) [PMID 28431233]; MIRLET7I (BioGRID) [PMID 28431233]; MNDA (IntAct/BioGRID) [PMID 25665578]; MYC (BioGRID) [PMID 29467282, 36424410]; NAF1 (BioGRID) [PMID 26472758]; OGT (BioGRID) [PMID 32994395]; PAXIP1 (BioGRID) [PMID 22990118]; PIP4K2A (BioGRID) [PMID 24981860]; PIP4K2C (BioGRID) [PMID 24981860]; PLEKHA4 (BioGRID) [PMID 31091453]; PLK1 (IntAct/BioGRID) [PMID 21900206]; PRPF3 (BioGRID) [PMID 24981860]; PRPF38B (BioGRID) [PMID 24981860]; PRPF4 (BioGRID) [PMID 24981860]; RAF1 (BioGRID) [PMID 36244648]; RNF123 (BioGRID) [PMID 29676528]; RPL14 (IntAct/BioGRID) [PMID 26186194, 28514442]; RPL3 (BioGRID) [PMID 33961781]; RPS21 (BioGRID) [PMID 24981860]; SNRNP70 (IntAct/BioGRID) [PMID 28514442]; SRRM1 (BioGRID) [PMID 24981860].
SPOUT1 interacts with STAU1 (BioGRID) [PMID 36232890]; SUZ12 (BioGRID) [PMID 27634302]; TACO1 (BioGRID) [PMID 24981860]; TBC1D32 (BioGRID) [PMID 32060556]; TOP3B (BioGRID) [PMID 35748872]; TRIM50 (BioGRID) [PMID 28431233]; TSNAX (IntAct/BioGRID) [PMID 26496610]; TSSK6 (IntAct/BioGRID) [PMID 32707033]; UBR5 (BioGRID) [PMID 31365120]; UTP23 (BioGRID) [PMID 33961781]; WRAP73 (IntAct) [PMID 26545777]; ZNF2 (IntAct/BioGRID) [PMID 28514442]; ZRANB1 (BioGRID) [PMID 35944360].